Organism: Mus musculus
Source: miEAA, miRWalk Organs mature

microRNAs (4):
mmu-miR-206-3p, mmu-miR-2861, mmu-miR-370-3p, mmu-miR-3960

microRNA set: Osteoblasts
